Organism: Xenopus tropicalis
Source: Alliance of Genome Resources disease annotations
Evidence codes: IEA electronic annotation

Associated genes (2):
- mhc2-dab (major histocompatibility complex, class II, DA beta): implicated via orthology, IEA based on HLA-DQB1 (Hsa)
- ca2 (carbonic anhydrase 2): implicated via orthology, IEA based on CA2 (Hsa)

Disease: autoimmune pancreatitis
An autoimmune disease of endocrine system that is located in the pancreas.
Identifier: DOID:0040091
Synonyms: Idiopathic Duct-centric Pancreatitis; IgG4-related Pancreatitis
Parent terms: is a chronic pancreatitis; is a autoimmune disease of endocrine system
